Organism: Homo sapiens
Source: Harmonizome dataset InterPro Predicted Protein Domain Annotations
Set type: protein domain
Association: protein-protein domain associations by sequence similarity to domain signatures
Measurement: association by computational motif search

Genes (7):
- LYZL2 (lysozyme like 2)
- LYZ (lysozyme)
- LYZL6 (lysozyme like 6)
- LYZL4 (lysozyme like 4)
- LALBA (lactalbumin alpha)
- SPACA3 (sperm acrosome associated 3)
- LYZL1 (lysozyme like 1)

Gene list: Glycoside hydrolase, family 22, conserved site
Link: https://www.ebi.ac.uk/interpro/entry/IPR019799
